# Thoracic hypertrichosis

Organism: Homo sapiens
Source: Human Phenotype Ontology gene annotations

Excessive, increased hair growth located in the thoracic region.

Genes with this phenotype in their diseases (2):
- CCDC47 (coiled-coil domain containing 47): trichohepatoneurodevelopmental syndrome (OMIM:618268, 4/4)
- GNB2 (G protein subunit beta 2): neurodevelopmental disorder with hypotonia and dysmorphic facies (OMIM:619503, 1/1)

Identifier: HP:0011914
Parent terms: is a Hypertrichosis
